microRNA set: Atherosclerosis
Species: Homo sapiens
Database: miEAA, MNDR precursor

microRNAs (546):
hsa-let-7a-1, hsa-let-7a-2, hsa-let-7a-3, hsa-let-7b, hsa-let-7c, hsa-let-7d, hsa-let-7e, hsa-let-7f-1, hsa-let-7f-2, hsa-let-7g, hsa-let-7i, hsa-mir-1-1, hsa-mir-1-2, hsa-mir-100, hsa-mir-101-1, hsa-mir-101-2, hsa-mir-103a-1, hsa-mir-103a-2, hsa-mir-103b-1, hsa-mir-103b-2, hsa-mir-105-1, hsa-mir-105-2, hsa-mir-106a, hsa-mir-106b, hsa-mir-107,
hsa-mir-10a, hsa-mir-10b, hsa-mir-1179, hsa-mir-1180, hsa-mir-1181, hsa-mir-1183, hsa-mir-1184-1, hsa-mir-1202, hsa-mir-1207, hsa-mir-122, hsa-mir-1224, hsa-mir-1227, hsa-mir-1228, hsa-mir-1229, hsa-mir-1231, hsa-mir-1233-1, hsa-mir-1233-2, hsa-mir-1234, hsa-mir-1236, hsa-mir-124-1, hsa-mir-124-2, hsa-mir-124-3, hsa-mir-1245a, hsa-mir-1245b, hsa-mir-1246,
hsa-mir-1247, hsa-mir-1249, hsa-mir-1256, hsa-mir-1258, hsa-mir-125a, hsa-mir-125b-1, hsa-mir-125b-2, hsa-mir-126, hsa-mir-1260a, hsa-mir-1266, hsa-mir-127, hsa-mir-1271, hsa-mir-1273c, hsa-mir-1275, hsa-mir-128-1, hsa-mir-128-2, hsa-mir-1285-1, hsa-mir-1285-2, hsa-mir-1286, hsa-mir-1287, hsa-mir-129-1, hsa-mir-129-2, hsa-mir-1290, hsa-mir-1293, hsa-mir-1296,
hsa-mir-1297, hsa-mir-1299, hsa-mir-1301, hsa-mir-1302-1, hsa-mir-1302-2, hsa-mir-1302-3, hsa-mir-1302-4, hsa-mir-1302-5, hsa-mir-1302-6, hsa-mir-1302-7, hsa-mir-1302-8, hsa-mir-1303, hsa-mir-1305, hsa-mir-130a, hsa-mir-130b, hsa-mir-132, hsa-mir-1322, hsa-mir-1323, hsa-mir-133a-1, hsa-mir-133a-2, hsa-mir-133b, hsa-mir-134, hsa-mir-135a-1, hsa-mir-135a-2, hsa-mir-135b,
hsa-mir-136, hsa-mir-137, hsa-mir-138-1, hsa-mir-138-2, hsa-mir-139, hsa-mir-140, hsa-mir-141, hsa-mir-142, hsa-mir-143, hsa-mir-144, hsa-mir-145, hsa-mir-1469, hsa-mir-146a, hsa-mir-146b, hsa-mir-1471, hsa-mir-147a, hsa-mir-148a, hsa-mir-148b, hsa-mir-149, hsa-mir-150, hsa-mir-151a, hsa-mir-151b, hsa-mir-152, hsa-mir-153-1, hsa-mir-153-2,
hsa-mir-154, hsa-mir-155, hsa-mir-15a, hsa-mir-15b, hsa-mir-16-1, hsa-mir-16-2, hsa-mir-17, hsa-mir-181a-1, hsa-mir-181a-2, hsa-mir-181b-1, hsa-mir-181b-2, hsa-mir-181c, hsa-mir-181d, hsa-mir-182, hsa-mir-1827, hsa-mir-183, hsa-mir-184, hsa-mir-185, hsa-mir-186, hsa-mir-187, hsa-mir-188, hsa-mir-18a, hsa-mir-18b, hsa-mir-1909, hsa-mir-190a,
hsa-mir-190b, hsa-mir-191, hsa-mir-1915, hsa-mir-192, hsa-mir-193a, hsa-mir-193b, hsa-mir-194-1, hsa-mir-194-2, hsa-mir-195, hsa-mir-196a-1, hsa-mir-196a-2, hsa-mir-196b, hsa-mir-197, hsa-mir-1972-1, hsa-mir-198, hsa-mir-199a-1, hsa-mir-199a-2, hsa-mir-199b, hsa-mir-19a, hsa-mir-19b-1, hsa-mir-19b-2, hsa-mir-200a, hsa-mir-200b, hsa-mir-200c, hsa-mir-202,
hsa-mir-203a, hsa-mir-204, hsa-mir-205, hsa-mir-208a, hsa-mir-208b, hsa-mir-20a, hsa-mir-20b, hsa-mir-21, hsa-mir-210, hsa-mir-211, hsa-mir-2110, hsa-mir-212, hsa-mir-214, hsa-mir-215, hsa-mir-216a, hsa-mir-216b, hsa-mir-217, hsa-mir-218-1, hsa-mir-218-2, hsa-mir-22, hsa-mir-221, hsa-mir-222, hsa-mir-223, hsa-mir-224, hsa-mir-2355,
hsa-mir-23a, hsa-mir-23b, hsa-mir-24-1, hsa-mir-24-2, hsa-mir-25, hsa-mir-26a-1, hsa-mir-26a-2, hsa-mir-26b, hsa-mir-27a, hsa-mir-27b, hsa-mir-28, hsa-mir-2861, hsa-mir-296, hsa-mir-297, hsa-mir-298, hsa-mir-299, hsa-mir-29a, hsa-mir-29b-1, hsa-mir-29b-2, hsa-mir-29c, hsa-mir-300, hsa-mir-301a, hsa-mir-301b, hsa-mir-302a, hsa-mir-302b,
hsa-mir-302c, hsa-mir-302d, hsa-mir-302e, hsa-mir-302f, hsa-mir-30a, hsa-mir-30b, hsa-mir-30c-1, hsa-mir-30c-2, hsa-mir-30d, hsa-mir-30e, hsa-mir-31, hsa-mir-3130-1, hsa-mir-3130-2, hsa-mir-3148, hsa-mir-3151, hsa-mir-3179-1, hsa-mir-3179-2, hsa-mir-3179-3, hsa-mir-3186, hsa-mir-3196, hsa-mir-32, hsa-mir-320b-1, hsa-mir-320b-2, hsa-mir-320c-1, hsa-mir-320c-2,
hsa-mir-320d-1, hsa-mir-320d-2, hsa-mir-320e, hsa-mir-323a, hsa-mir-323b, hsa-mir-324, hsa-mir-325, hsa-mir-326, hsa-mir-328, hsa-mir-329-1, hsa-mir-329-2, hsa-mir-330, hsa-mir-331, hsa-mir-335, hsa-mir-337, hsa-mir-338, hsa-mir-339, hsa-mir-33a, hsa-mir-33b, hsa-mir-340, hsa-mir-342, hsa-mir-345, hsa-mir-346, hsa-mir-34a, hsa-mir-34b,
hsa-mir-34c, hsa-mir-361, hsa-mir-362, hsa-mir-363, hsa-mir-365a, hsa-mir-365b, hsa-mir-367, hsa-mir-369, hsa-mir-370, hsa-mir-371a, hsa-mir-372, hsa-mir-373, hsa-mir-374a, hsa-mir-374b, hsa-mir-376a-1, hsa-mir-376a-2, hsa-mir-376b, hsa-mir-376c, hsa-mir-377, hsa-mir-378a, hsa-mir-378b, hsa-mir-378c, hsa-mir-378d-1, hsa-mir-378d-2, hsa-mir-378e,
hsa-mir-378f, hsa-mir-378g, hsa-mir-378h, hsa-mir-378i, hsa-mir-379, hsa-mir-381, hsa-mir-382, hsa-mir-383, hsa-mir-384, hsa-mir-3940, hsa-mir-409, hsa-mir-410, hsa-mir-411, hsa-mir-421, hsa-mir-422a, hsa-mir-423, hsa-mir-424, hsa-mir-425, hsa-mir-4257, hsa-mir-429, hsa-mir-4306, hsa-mir-431, hsa-mir-432, hsa-mir-433, hsa-mir-448,
hsa-mir-449a, hsa-mir-449b, hsa-mir-449c, hsa-mir-450a-1, hsa-mir-450a-2, hsa-mir-450b, hsa-mir-451a, hsa-mir-451b, hsa-mir-452, hsa-mir-454, hsa-mir-455, hsa-mir-483, hsa-mir-484, hsa-mir-485, hsa-mir-486-1, hsa-mir-487a, hsa-mir-487b, hsa-mir-488, hsa-mir-489, hsa-mir-490, hsa-mir-491, hsa-mir-492, hsa-mir-493, hsa-mir-494, hsa-mir-495,
hsa-mir-497, hsa-mir-498, hsa-mir-499a, hsa-mir-499b, hsa-mir-500a, hsa-mir-500b, hsa-mir-501, hsa-mir-502, hsa-mir-503, hsa-mir-504, hsa-mir-505, hsa-mir-506, hsa-mir-507, hsa-mir-508, hsa-mir-509-1, hsa-mir-509-2, hsa-mir-509-3, hsa-mir-510, hsa-mir-511, hsa-mir-512-1, hsa-mir-512-2, hsa-mir-513a-1, hsa-mir-513a-2, hsa-mir-513b, hsa-mir-513c,
hsa-mir-514a-1, hsa-mir-514a-2, hsa-mir-514a-3, hsa-mir-515-1, hsa-mir-515-2, hsa-mir-516a-1, hsa-mir-516a-2, hsa-mir-516b-1, hsa-mir-516b-2, hsa-mir-517a, hsa-mir-517c, hsa-mir-518a-1, hsa-mir-518a-2, hsa-mir-518b, hsa-mir-518c, hsa-mir-518e, hsa-mir-518f, hsa-mir-519a-1, hsa-mir-519a-2, hsa-mir-519b, hsa-mir-519c, hsa-mir-519d, hsa-mir-519e, hsa-mir-520a, hsa-mir-520b,
hsa-mir-520c, hsa-mir-520d, hsa-mir-520e, hsa-mir-520f, hsa-mir-520g, hsa-mir-520h, hsa-mir-521-1, hsa-mir-521-2, hsa-mir-522, hsa-mir-523, hsa-mir-524, hsa-mir-525, hsa-mir-526a-1, hsa-mir-526a-2, hsa-mir-526b, hsa-mir-527, hsa-mir-532, hsa-mir-539, hsa-mir-542, hsa-mir-544a, hsa-mir-544b, hsa-mir-545, hsa-mir-548a-1, hsa-mir-548a-2, hsa-mir-548a-3,
hsa-mir-548b, hsa-mir-548c, hsa-mir-548d-1, hsa-mir-548d-2, hsa-mir-550a-1, hsa-mir-550a-2, hsa-mir-550a-3, hsa-mir-550b-1, hsa-mir-550b-2, hsa-mir-551a, hsa-mir-552, hsa-mir-557, hsa-mir-561, hsa-mir-564, hsa-mir-567, hsa-mir-569, hsa-mir-570, hsa-mir-571, hsa-mir-572, hsa-mir-574, hsa-mir-575, hsa-mir-577, hsa-mir-582, hsa-mir-583, hsa-mir-584,
hsa-mir-589, hsa-mir-590, hsa-mir-591, hsa-mir-592, hsa-mir-593, hsa-mir-595, hsa-mir-596, hsa-mir-598, hsa-mir-599, hsa-mir-600, hsa-mir-601, hsa-mir-602, hsa-mir-603, hsa-mir-605, hsa-mir-610, hsa-mir-611, hsa-mir-612, hsa-mir-614, hsa-mir-615, hsa-mir-616, hsa-mir-617, hsa-mir-619, hsa-mir-621, hsa-mir-622, hsa-mir-624,
hsa-mir-625, hsa-mir-627, hsa-mir-628, hsa-mir-629, hsa-mir-630, hsa-mir-632, hsa-mir-633, hsa-mir-635, hsa-mir-636, hsa-mir-637, hsa-mir-638, hsa-mir-640, hsa-mir-641, hsa-mir-642a, hsa-mir-642b, hsa-mir-646, hsa-mir-647, hsa-mir-648, hsa-mir-650, hsa-mir-652, hsa-mir-654, hsa-mir-655, hsa-mir-657, hsa-mir-658, hsa-mir-659,
hsa-mir-660, hsa-mir-661, hsa-mir-662, hsa-mir-663a, hsa-mir-663b, hsa-mir-664a, hsa-mir-668, hsa-mir-671, hsa-mir-675, hsa-mir-7-1, hsa-mir-7-2, hsa-mir-7-3, hsa-mir-708, hsa-mir-711, hsa-mir-718, hsa-mir-744, hsa-mir-758, hsa-mir-760, hsa-mir-765, hsa-mir-766, hsa-mir-767, hsa-mir-769, hsa-mir-873, hsa-mir-874, hsa-mir-885,
hsa-mir-9-1, hsa-mir-9-2, hsa-mir-9-3, hsa-mir-922, hsa-mir-92a-1, hsa-mir-92a-2, hsa-mir-92b, hsa-mir-93, hsa-mir-933, hsa-mir-935, hsa-mir-938, hsa-mir-941-1, hsa-mir-941-3, hsa-mir-941-4, hsa-mir-942, hsa-mir-944, hsa-mir-95, hsa-mir-96, hsa-mir-98, hsa-mir-99a, hsa-mir-99b
